abnormal iris pigment epithelium
Mus musculus, Mouse Genome Informatics, Mammalian Phenotype annotations of single-gene genotypes

anomaly in the epithelial layer of the iris composed of cells containing pigment granules

Identifier: MP:0005199
Parent terms: is a abnormal iris morphology; is a abnormal eye pigmentation

Genes whose perturbation gives this phenotype (6):
- Col18a1 (collagen, type XVIII, alpha 1): Col18a1<tm1Hms>/Col18a1<tm1Hms> PMID:12766032
- Foxc1 (forkhead box C1): Foxc1<tm1Blh>/Foxc1<+> PMID:10767326
- Foxc2 (forkhead box C2): Foxc2<tm1Blh>/Foxc2<+> PMID:10767326
- Gpr143 (G protein-coupled receptor 143): Gpr143<tm1Inc>/Y PMID:11092754
- Lyst (lysosomal trafficking regulator): Lyst<bg-J>/Lyst<bg-J> PMID:19029039; Lyst<bg-grey>/Lyst<bg-grey> PMID:16518687
- Trpm3 (transient receptor potential cation channel, subfamily M, member 3): Trpm3<em1Alsh>/Trpm3<em1Alsh> PMID:33484482; Trpm3<em1Alsh>/Trpm3<tm1Lex> PMID:33484482
